Organism: Homo sapiens
Source: Harmonizome dataset DisGeNET Gene-Disease Associations
Set type: disease
Association: gene-disease associations curated from genetic association studies
Measurement: genetic association by data aggregation from genome-wide association and other genetic association studies

Genes (20):
ASCL1 CDKN1A CDKN3 CHAT ELP1 GATD3 HES1 LOC102724023 MYCN NGF POU4F2 PTK2B RNPEP SMN1 SMN2 SNRPN SNURF SOX11 STMN1 TP53

Gene set: Differentiating Neuroblastoma
Link: https://www.disgenet.org/browser/0/1/0/C1511934
